Organism: Mus musculus (genes given as human orthologs)
Source: Harmonizome dataset MPO Gene-Phenotype Associations
Set type: phenotype
Association: gene-phenotype associations from phenotyping studies of knockout mice
Measurement: association by various assays depending on phenotype

Genes (9):
- ACACB (acetyl-CoA carboxylase beta)
- CKM (creatine kinase, M-type)
- CTHRC1 (collagen triple helix repeat containing 1)
- GAA (alpha glucosidase)
- GBE1 (1,4-alpha-glucan branching enzyme 1)
- H6PD (hexose-6-phosphate dehydrogenase/glucose 1-dehydrogenase)
- NHLRC1 (NHL repeat containing E3 ubiquitin protein ligase 1)
- PFKM (phosphofructokinase, muscle)
- PHKA1 (phosphorylase kinase regulatory subunit alpha 1)

Set: increased skeletal muscle glycogen level
greater than the normal concentration of a readily converted carbohydrate reserve in skeletal muscle (Mammalian Phenotype Ontology, MP_0010401)
Link: http://www.informatics.jax.org/searches/Phat.cgi?id=MP:0010401
